Organism: Homo sapiens
Source: Harmonizome dataset GWASdb SNP-Disease Associations
Set type: disease
Association: gene-disease associations by manual GWAS curation
Measurement: genetic association by data aggregation from genome-wide association and other genetic association studies

Genes (49):
MAPT, MOBP, IRF4, EIF2AK3, STX6, CD8B, SLCO1A2, CASP7, ZDHHC14, GPC5, KANK1, PRKCE, SLC2A13, SLC24A3, SHROOM3, SSX2IP, CDKAL1, NIN, VAX2, WDR25, CLSTN2, G6PC2, C19orf47, FXN, NEGR1,
GUCY1A2, DUSP22, ETV6, CAMK1D, STAU2, DDB2, MADD, SFXN1, AKT2, CACNA1E, EGF, STK32B, ARG2, TCTN2, GAS7, LRRK2, HPSE, AKR1C3, FRMD3, TNS3, EFNB2, UNC13C, FGF12, NR1H3

Gene set: progressive supranuclear palsy
A movement disease characterized by serious and progressive problems with control of gait and balance, along with complex eye movement and thinking problems. It involves gradual deterioration and death of specific volumes of the brain. (Human Disease Ontology, DOID_678)
Link: http://jjwanglab.org/gwasdb/gwasdb2/gwasdb2/go_trait/DOID:678
